Organism: Drosophila melanogaster
Source: Alliance of Genome Resources curated wild-type expression

Genes expressed here (8):
- gsb-n (gooseberry-neuro): (embryonic stage 15, in situ reporter) PMID:23886579; (embryonic stage 16, in situ reporter) PMID:23886579; 1 more
- bon (bonus): (third instar larval stage, in situ reporter)
- org-1 (optomotor-blind-related-gene-1): (embryonic stage 11, immunohistochemistry) PMID:22318630; (embryonic stage 11, in situ reporter) PMID:22318630
- spz5 (spatzle 5): (embryonic stage, RNA in situ) PMID:19018662
- side-IV (sidestep IV): (embryonic stage 14, RNA in situ) PMID:28829740
- spz (spatzle): (embryonic stage, RNA in situ) PMID:19018662
- Ten-m (Tenascin major): (wandering third instar larval stage, in situ reporter) PMID:22426000
- rost (rolling stone): (embryonic stage 16, in situ reporter) PMID:9230076; (embryonic stage 15, in situ reporter) PMID:9230076

Further genes annotated to more specific terms (1):
mtSSB

Structure: A1-7 segment border muscle cell
Any muscle cell (FBbt:00005074) that is part of some A1-7 segment border muscle (FBbt:00058434).
Identifier: FBbt:00000606
Synonyms: A1-7 pit cell; A1-7 pleural internal transverse cell; A1-7 SBM cell
Parent terms: is a segment border muscle cell; is a A1-7 lateral transverse muscle cell; part of A1-7 segment border muscle
Child terms with annotated genes: abdominal 2 segment border muscle cell (1); abdominal 7 segment border muscle cell (1)
